GOBP_REGULATION_OF_MEGAKARYOCYTE_DIFFERENTIATION
Homo sapiens, MSigDB 2026.2.Hs, GO biological process

regulation of megakaryocyte differentiation

Exact source: GO:0045652

Members (36):
- CIB1 (calcium and integrin binding 1)
- CNOT4 (CCR4-NOT transcription complex subunit 4)
- EIF6 (eukaryotic translation initiation factor 6)
- FAXDC2 (fatty acid hydroxylase domain containing 2)
- H4C1 (H4 clustered histone 1)
- H4C11 (H4 clustered histone 11)
- H4C12 (H4 clustered histone 12)
- H4C13 (H4 clustered histone 13)
- H4C14 (H4 clustered histone 14)
- H4C15 (H4 clustered histone 15)
- H4C16 (H4 histone 16)
- H4C2 (H4 clustered histone 2)
- H4C3 (H4 clustered histone 3)
- H4C4 (H4 clustered histone 4)
- H4C5 (H4 clustered histone 5)
- H4C6 (H4 clustered histone 6)
- H4C8 (H4 clustered histone 8)
- H4C9 (H4 clustered histone 9)
- HMGB2 (high mobility group box 2)
- KDM1A (lysine demethylase 1A)
- L3MBTL1 (L3MBTL histone methyl-lysine binding protein 1)
- MEF2C (myocyte enhancer factor 2C)
- MIR486-1 (microRNA 486-1)
- MTURN (maturin, neural progenitor differentiation regulator homolog)
- MYB (MYB proto-oncogene, transcription factor)
- PF4 (platelet factor 4)
- PITHD1 (PITH domain containing 1)
- PRMT1 (protein arginine methyltransferase 1)
- PRMT6 (protein arginine methyltransferase 6)
- RAB7B (RAB7B, member RAS oncogene family)
- RBM15 (RNA binding motif protein 15)
- RCOR1 (REST corepressor 1)
- SCIN (scinderin)
- TESC (tescalcin)
- THPO (thrombopoietin)
- ZNF16 (zinc finger protein 16)
